Gene set: Amino acid metabolism
Species: Homo sapiens
Database: Harmonizome dataset WikiPathways Pathways 2024
Link: https://www.wikipathways.org/pathways/WP3925.html
Set type: pathway
Association: protein-pathway associations from curated pathways
Measurement: association by literature curation

Genes (91):
ACAA1, ACADM, ACLY, ACO2, ACSS1, ADH1C, ADH4, ADH5, ADH7, ALDH18A1, ALDH1A1, ALDH7A1, AOC3, ARG1, ARG2, ASNS, ASS1, AUH, BCAT1, BHMT, CAD, CBS, CPS1, CS, CTH,
DBH, DDC, DLD, DLST, EHHADH, EPRS1, FAH, FARSB, FH, FTCD, G6PC2, GCLM, GLS, GLUD1, GLUL, GOT1, GOT2, GPT2, GSR, GSS, HADH, HAL, HDC, HIBADH, HIBCH,
HMGCL, HMGCS2, HNMT, IARS1, IDH1, LARS2, LDHA, MAOA, MARS2, MCCC1, MDH1, MDH2, MMUT, MPST, OAT, ODC1, OGDH, OTC, P4HA2, PC, PCK1, PDHA1, PDHX, PDK4, PKM,
PNMT, PPM1L, PYCR1, RARS1, SDHA, SDS, SMS, SRM, SUCLG1, TAT, TDO2, TH, TPH1, TPO, VARS1, WARS1
